# DNA translocase activity

Organism: Gallus gallus
Source: Gene Ontology annotations
Aspect: molecular function
Evidence codes: IBA biological aspect of ancestor; IEA electronic annotation

Generation of movement along a single- or double-stranded DNA molecule, driven by ATP hydrolysis.

Genes annotated directly (4):
- ERCC6L (ERCC excision repair 6 like, spindle assembly checkpoint helicase): enables, IBA; IEA
- FBXO18 (F-box protein, helicase, 18): enables, IEA
- RAD54B (RAD54 homolog B (S. cerevisiae)): enables, IBA; IEA
- RAD54L (RAD54-like (S. cerevisiae)): enables, IBA

Identifier: GO:0015616
Parent terms: is a ATP-dependent activity, acting on DNA
